# Adenomatous Polyps

Organism: Mus musculus
Source: Rat Genome Database disease ontology annotations
Evidence codes: IMP mutant phenotype; ISO sequence orthology

Benign neoplasms derived from glandular epithelium. (From Stedman, 25th ed)

Genes annotated directly (6):
- Alx4 (aristaless-like homeobox 4): severity, ISO PMID:20140221
- Apc (APC, WNT signaling pathway regulator): ISO from CTD PMID:12810952
- Cdx2 (caudal type homeobox 2): IMP PMID:9052785
- Defa21 (defensin, alpha, 21): ISO from CTD PMID:15844706
- Septin9 (septin 9): severity, ISO PMID:20140221
- Smo (smoothened, frizzled class receptor): IMP PMID:19427313

Further genes annotated to more specific terms (36):
- Axin2 (axin 2)
- Rbm20 (RNA binding motif protein 20)
- Msh3 (mutS homolog 3)
- Pole (polymerase (DNA directed), epsilon)
- Grem1 (gremlin 1, DAN family BMP antagonist)
- Ptgs2 (prostaglandin-endoperoxide synthase 2)
- Rabl3 (RAB, member RAS oncogene family-like 3)
- Abcb1a (ATP-binding cassette, sub-family B member 1A)
- Brca1 (breast cancer 1, early onset)
- Fmo3 (flavin containing monooxygenase 3)
- F5 (coagulation factor V)
- Hdac2 (histone deacetylase 2)
- Cd44 (CD44 antigen)
- Plcg1 (phospholipase C, gamma 1)
- Cyp26a1 (cytochrome P450, family 26, subfamily a, polypeptide 1)
- Csf1r (colony stimulating factor 1 receptor)
- Ctnnb1 (catenin beta 1)
- Atm (ataxia telangiectasia mutated)
- Itih4 (inter alpha-trypsin inhibitor, heavy chain 4)
- C3 (complement component 3)
- Bmpr1a (bone morphogenetic protein receptor, type 1A)
- Nthl1 (nth (endonuclease III)-like 1 (E.coli))
- Egfr (epidermal growth factor receptor)
- Brca2 (breast cancer 2, early onset)
- Rnf43 (ring finger protein 43)
- Ihh (Indian hedgehog)
- Ctnna1 (catenin alpha 1)
- Akt1 (Akt serine/threonine kinase 1)
- Lrg1 (leucine-rich alpha-2-glycoprotein 1)
- Stk11 (serine/threonine kinase 11)
- Vdr (vitamin D (1,25-dihydroxyvitamin D3) receptor)
- Mcc (mutated in colorectal cancers)
- Mir155 (microRNA 155)
- Mutyh (mutY DNA glycosylase)
- Pold1 (polymerase (DNA directed), delta 1, catalytic subunit)
- Sod2 (superoxide dismutase 2, mitochondrial)

Identifier: DOID:9001441
Synonyms: Adenomatous Polyp
Parent terms: is a adenoma; is a Polyps
Child terms with annotated genes: familial adenomatous polyposis (35); chromosome 10q23 deletion syndrome (1); Gastric Polyposis (4)
